# Viral_Baba06_24genes

Organism: Homo sapiens
Source: GeneSigDB
Tissue: Viral
Study organism: Human
Platform: IntelliGene Human Cancer CHIP
Source paper: PMID 16938647, Table2a1

TABLE II-A. Representative list of up-regulated genes in biliary epithelial cells of PBC  in comparison with levels in normal subjects

Genes (23):
- CD40 (CD40 molecule)
- STAT1 (signal transducer and activator of transcription 1)
- MX1 (MX dynamin like GTPase 1)
- CAT (catalase)
- MMUT (methylmalonyl-CoA mutase)
- CXCL9 (C-X-C motif chemokine ligand 9)
- CCL18 (C-C motif chemokine ligand 18)
- IFI44L (interferon induced protein 44 like)
- VCAM1 (vascular cell adhesion molecule 1)
- PTGS1 (prostaglandin-endoperoxide synthase 1)
- CYTIP (cytohesin 1 interacting protein)
- TNFSF10 (TNF superfamily member 10)
- KIAA0319 (KIAA0319)
- ENPP2 (ectonucleotide pyrophosphatase/phosphodiesterase 2)
- RAC2 (Rac family small GTPase 2)
- IFI30 (IFI30 lysosomal thiol reductase)
- HLA-DQA1 (major histocompatibility complex, class II, DQ alpha 1)
- PNPLA4 (patatin like domain 4, phospholipase and triacylglycerol lipase)
- FYB1 (FYN binding protein 1)
- GRB2 (growth factor receptor bound protein 2)
- CEACAM1 (CEA cell adhesion molecule 1)
- IRF9 (interferon regulatory factor 9)
- TP53BP1 (tumor protein p53 binding protein 1)
